Disease: cerebellar ataxia type 47
Species: Xenopus tropicalis
Database: Alliance of Genome Resources disease annotations
Description: An autosomal dominant cerebellar ataxia characterized by adult onset of slowly progressive cerebellar ataxia or in some cases earlier onset of ataxia accompanied by delayed motor development and short stature that has material basis in heterozygous mutation in the PUM1 gene on chromosome 1p35.2.
Identifier: DOID:0111743
Synonyms: PUM1-associated developmental disability-ataxia-seizure syndrome; SCA47; spinocerebellar ataxia 47; spinocerebellar ataxia type 47
Parent terms: is a autosomal dominant intellectual developmental disorder; is a autosomal dominant cerebellar ataxia
Evidence codes: IEA electronic annotation

Associated genes (1):
- pum1 (pumilio RNA binding family member 1): implicated via orthology, IEA based on PUM1 (Hsa)
